Organism: Homo sapiens
Source: miEAA, miRPathDB Reactome mature

microRNAs (17):
- hsa-miR-4725-3p
- hsa-miR-135a-5p
- hsa-miR-223-3p
- hsa-miR-6778-5p
- hsa-miR-3127-5p
- hsa-miR-200b-3p
- hsa-miR-6507-5p
- hsa-miR-6716-5p
- hsa-miR-138-5p
- hsa-miR-128-1-5p
- hsa-miR-144-5p
- hsa-miR-4271
- hsa-miR-128-2-5p
- hsa-miR-1233-5p
- hsa-miR-133a-5p
- hsa-miR-6780b-5p
- hsa-miR-3936

microRNA set: RHO GTPases Activate ROCKs
